Organism: Homo sapiens
Source: DisGeNET, all sources
Class: Finding

Score 0.3 or more (16):
- ABCB7 (ATP binding cassette subfamily B member 7)
- ARCN1 (archain 1 coat protein complex I subunit delta)
- ATP7A (ATPase copper transporting alpha)
- CACNA1A (calcium voltage-gated channel subunit alpha1 A)
- CACNB4 (calcium voltage-gated channel auxiliary subunit beta 4)
- CP (ceruloplasmin)
- EGR3 (early growth response 3)
- GABRA1 (gamma-aminobutyric acid type A receptor subunit alpha1)
- GABRA4 (gamma-aminobutyric acid type A receptor subunit alpha4)
- NPC1 (NPC intracellular cholesterol transporter 1)
- SCN8A (sodium voltage-gated channel alpha subunit 8)
- SLC2A1 (solute carrier family 2 member 1)
- SOX2 (SRY-box transcription factor 2)
- CACNA2D2 (calcium voltage-gated channel auxiliary subunit alpha2delta 2)
- UROC1 (urocanate hydratase 1)
- HCN1 (hyperpolarization activated cyclic nucleotide gated potassium channel 1)

Score 0.1 to 0.3 (70):
ABCD1, ATP1A3, CAPN1, SCARB2, CLCN2, TPP1, CSTB, ATN1, EEF2, FAT2, FGF12, FGF14, FXN, GJB1, GRID2, ITPR1, KCNC3, KCND3, MAN2B1, ATXN3, MME, PDYN, PEX10, POLG, PRKCG,
PRNP, RFC1, RTN2, ATXN1, ATXN2, ATXN8OS, SCN1B, SLC9A1, SPTBN2, ELOVL4, VAMP1, TBP, XPA, XRCC1, CXCR4, SQSTM1, CYP7B1, RUBCN, WASHC5, STUB1, NOP56, AFG3L2, SETX, PMPCA, SYNE1,
PLD3, ATXN10, COQ2, WWOX, APTX, ANO10, MSTO1, TBC1D23, ELOVL5, IRF2BPL, SIL1, UBA5, L2HGDH, NKX6-2, PRICKLE1, BEAN1, SYT14, TMEM240, TGM6, ATXN8

Disease: Ataxia, Appendicular
UMLS: C0750937
